regulation of cell migration
Danio rerio, ZFIN single-gene phenotypes, by affected structure or process

Any process that modulates the frequency, rate or extent of cell migration.

Identifier: GO:0030334
Parent terms: is a regulation of cell motility
Regulates: regulates cell migration
Child terms with annotated genes: regulation of endothelial cell migration (2); negative regulation of cell migration (17)
Aspect: biological process

Genes whose perturbation gives this phenotype (21):
- unm_t30170: (quality) unm_t30170<t30170> (TU) ZDB-PUB-060606-1
- unm_t30136: (quality) unm_t30136<t30136> (TU) ZDB-PUB-060606-1
- unm_t30443: (quality) unm_t30443<t30443> (TU) ZDB-PUB-060606-1
- cxcl12a (C-X-C motif chemokine ligand 12a): (quality) cxcl12a<t30516> (TU) ZDB-PUB-060606-1
- unm_t30515: (quality) unm_t30515<t30515> (TU) ZDB-PUB-060606-1
- unm_t30228: (quality) unm_t30228<t30228> (TU) ZDB-PUB-060606-1
- unm_t30517: (quality) unm_t30517<t30517> (TU) ZDB-PUB-060606-1
- unm_t30467: (quality) unm_t30467<t30467> (TU) ZDB-PUB-060606-1
- unm_t30229: (quality) unm_t30229<t30229> (TU) ZDB-PUB-060606-1
- unm_t30255: (quality) unm_t30255<t30255> (TU) ZDB-PUB-060606-1
- unm_t30432: (quality) unm_t30432<t30432> (TU) ZDB-PUB-060606-1
- unm_t30688: (quality) unm_t30688<t30688> (TU) ZDB-PUB-060606-1
- unm_t30518: (quality) unm_t30518<t30518> (TU) ZDB-PUB-060606-1
- unm_t30254: (quality) unm_t30254<t30254> (TU) ZDB-PUB-060606-1
- unm_t30253: (quality) unm_t30253<t30253> (TU) ZDB-PUB-060606-1
- unm_t30514: (quality) unm_t30514<t30514> (TU) ZDB-PUB-060606-1
- unm_t30512: (quality) unm_t30512<t30512> (TU) ZDB-PUB-060606-1
- unm_t30431: (quality) unm_t30431<t30431> (TU) ZDB-PUB-060606-1
- unm_t30466: (quality) unm_t30466<t30466> (TU) ZDB-PUB-060606-1
- unm_t30468: (quality) unm_t30468<t30468> (TU) ZDB-PUB-060606-1
- unm_t30365: (quality) unm_t30365<t30365> (TU) ZDB-PUB-060606-1

Further genes annotated to more specific terms (19):
gata4, notch1b, lef1, aldh1l1, epcam, src, hdac3, rspo3, sh3pxd2aa, tgfb1a, dll4, ildr1b, gnb1a, f11r.1, fgf10a, ext2, kremen1, lmln, sulf1
